Set: regulation of mesenchymal stem cell differentiation
Species: Homo sapiens
Database: Harmonizome dataset GO Biological Process Annotations 2025
Description: Any process that modulates the frequency, rate or extent of mesenchymal stem cell differentiation. (Gene Ontology, GO_2000739)
Link: http://amigo.geneontology.org/amigo/term/GO:2000739
Set type: biological process
Association: gene-biological process associations from curated gene annotations
Measurement: association by literature curation

Genes (11):
PDGFRA, FZD1, NR6A1, WNT3, LTBP3, SOX6, SOX5, SLC4A11, GSK3B, REST, SOX9
